MLL1 complex
Mus musculus, Gene Ontology annotations

A protein complex that can methylate lysine-4 of histone H3. MLL1/MLL is the catalytic methyltransferase subunit, and the complex also contains the core components ASH2L, HCFC1/HCF1 WDR5 and RBBP5.

Identifier: GO:0071339
Parent terms: is a MLL1/2 complex
Aspect: cellular component
Evidence codes: IBA biological aspect of ancestor; IDA direct assay; IEA electronic annotation; ISO sequence orthology; ISS sequence or structural similarity

Genes annotated directly (8):
- Ash2l (ASH2 like histone lysine methyltransferase complex subunit): part of, IDA PMID:15960975; IEA; ISO
- Bacc1 (BPTF associated chromatin complex component 1): part of, ISS; IBA; ISO
- Chd8 (chromodomain helicase DNA binding protein 8): part of, ISS; IBA; IEA; ISO
- Mcrs1 (microspherule protein 1): part of, IEA; ISS; ISO
- Mga (MAX gene associated): part of, IEA; ISS; IBA; ISO
- Phf20 (PHD finger protein 20): part of, ISS; IBA; IEA; ISO
- Taf4 (TATA-box binding protein associated factor 4): part of, ISO
- Tex10 (testis expressed gene 10): part of, ISS; IBA; IEA; ISO

Genes annotated directly: part of, ISS; ISO (4):
- Hcfc1 (host cell factor C1)
- Kansl1 (KAT8 regulatory NSL complex subunit 1)
- Taf1 (TATA-box binding protein associated factor 1)
- Taf9 (TATA-box binding protein associated factor 9)

Genes annotated directly: part of, ISS; IEA; ISO (15):
- E2f6 (E2F transcription factor 6)
- Ino80c (INO80 complex subunit C)
- Kmt2a (lysine (K)-specific methyltransferase 2A)
- Las1l (LAS1-like (S. cerevisiae))
- Max (Max protein)
- Pelp1 (proline, glutamic acid and leucine rich protein 1)
- Prpf31 (pre-mRNA processing factor 31)
- Rbbp5 (retinoblastoma binding protein 5, histone lysine methyltransferase complex subunit)
- Rnf2 (ring finger protein 2)
- Ruvbl1 (RuvB-like AAA ATPase 1)
- Ruvbl2 (RuvB-like AAA ATPase 2)
- Senp3 (SUMO/sentrin specific peptidase 3)
- Taf6 (TATA-box binding protein associated factor 6)
- Taf7 (TATA-box binding protein associated factor 7)
- Wdr5 (WD repeat domain 5)

Genes annotated directly: part of, IEA; ISO (4):
Hcfc2, Dpy30, Men1, Kat8
